Organism: Homo sapiens
Source: Gene Ontology annotations
Aspect: molecular function
Evidence codes: IDA direct assay; IEA electronic annotation; ISS sequence or structural similarity

Genes annotated directly (3):
- APLF (aprataxin and PNKP like factor): enables, IDA PMID:18172500
- MACROH2A1 (macroH2A.1 histone): enables, ISS; IEA
- XRCC1 (X-ray repair cross complementing 1): enables, IDA (part of base-excision repair; part of regulation of base-excision repair; has input PARP1; directly negatively regulates NAD+-protein mono-ADP-ribosyltransferase activity) PMID:34102106

Further genes annotated to more specific terms (4):
- CGAS (cyclic GMP-AMP synthase)
- CHD1L (chromodomain helicase DNA binding protein 1 like)
- HTATSF1 (HIV-1 Tat specific factor 1)
- PARP2 (poly(ADP-ribose) polymerase 2)

GO term: ADP-D-ribose modification-dependent protein binding
Binding to a protein upon ADP-ribosylation of the target protein.
Identifier: GO:0160002
Parent terms: is a modification-dependent protein binding
Child terms with annotated genes: poly-ADP-D-ribose modification-dependent protein binding (5)
